protein phosphorylated amino acid binding
Mus musculus, Gene Ontology annotations

Binding to a phosphorylated amino acid residue within a protein.

Identifier: GO:0045309
Parent terms: is a phosphoprotein binding
Child terms with annotated genes: phosphotyrosine residue binding (48); phosphoserine residue binding (12); phosphothreonine residue binding (4)
Aspect: molecular function
Evidence codes: IDA direct assay; IEA electronic annotation; IPI physical interaction; ISO sequence orthology

Genes annotated directly (4):
- Crk (Crk proto-oncogene, adaptor protein): enables, IDA PMID:9729467; IEA; ISO
- Arrb1 (arrestin, beta 1): enables, ISO
- Btrc (beta-transducin repeat containing protein): enables, IDA PMID:10228155
- Sirpa (signal-regulatory protein alpha): enables, IPI with Treml1 (has input Treml1) PMID:12393607

Further genes annotated to more specific terms (60):
- Pfn1 (profilin 1)
- Pcif1 (phosphorylated CTD interacting factor 1)
- Shc3 (src homology 2 domain-containing transforming protein C3)
- Pik3r1 (phosphoinositide-3-kinase regulatory subunit 1)
- Ywhaz (tyrosine 3-monooxygenase/tryptophan 5-monooxygenase activation protein, zeta polypeptide)
- Plcg2 (phospholipase C, gamma 2)
- Shc1 (src homology 2 domain-containing transforming protein C1)
- Shb (src homology 2 domain-containing transforming protein B)
- Ywhae (tyrosine 3-monooxygenase/tryptophan 5-monooxygenase activation protein, epsilon polypeptide)
- Pin1 (peptidyl-prolyl cis/trans isomerase, NIMA-interacting 1)
- Abl2 (ABL proto-oncogene 2, non-receptor tyrosine kinase)
- Sh2d3c (SH2 domain containing 3C)
- Cblc (Cbl proto-oncogene c)
- Vav1 (vav guanine nucleotide exchange factor 1)
- Hck (Hck proto-oncogene, Src family tyrosine kinase)
- Leo1 (Leo1, Paf1/RNA polymerase II complex component)
- Bcar3 (breast cancer anti-estrogen resistance 3)
- Nck2 (non-catalytic region of tyrosine kinase adaptor protein 2)
- Ptpn11 (protein tyrosine phosphatase, non-receptor type 11)
- Yes1 (YES proto-oncogene 1, Src family tyrosine kinase)
- Grap2 (GRB2-related adaptor protein 2)
- Pin1rt1 (peptidyl-prolyl cis/trans isomerase, NIMA-interacting 1, retrogene 1)
- Ptpn3 (protein tyrosine phosphatase, non-receptor type 3)
- Abl1 (Abl proto-oncogene 1, non-receptor tyrosine kinase)
- Vav2 (vav guanine nucleotide exchange factor 2)
- Mapk1 (mitogen-activated protein kinase 1)
- Sla (src-like adaptor)
- Grap (GRB2-related adaptor protein)
- Grb10 (growth factor receptor bound protein 10)
- Cbl (Cbl proto-oncogene)
- Scaf4 (SR-related CTD-associated factor 4)
- Ptpn6 (protein tyrosine phosphatase, non-receptor type 6)
- She (src homology 2 domain-containing transforming protein E)
- Irs1 (insulin receptor substrate 1)
- Acp2 (acid phosphatase 2, lysosomal)
- Zap70 (zeta-chain (TCR) associated protein kinase)
- Ywhab (tyrosine 3-monooxygenase/tryptophan 5-monooxygenase activation protein, beta polypeptide)
- Cblb (Cbl proto-oncogene b)
- Ptpn5 (protein tyrosine phosphatase, non-receptor type 5)
- Ldlrap1 (low density lipoprotein receptor adaptor protein 1)
- Lck (lck proto-oncogene, Src family tyrosine kinase)
- Socs3 (suppressor of cytokine signaling 3)
- Scaf8 (SR-related CTD-associated factor 8)
- Pik3r3 (phosphoinositide-3-kinase regulatory subunit 3)
- Nedd4 (neural precursor cell expressed, developmentally down-regulated 4)
- Sfn (stratifin)
- Stap1 (signal transducing adaptor family member 1)
- Fgr (FGR proto-oncogene, Src family tyrosine kinase)
- Sh3bp2 (SH3-domain binding protein 2)
- Sh2d1b1 (SH2 domain containing 1B1)
- Fbxw7 (F-box and WD-40 domain protein 7)
- Syk (spleen tyrosine kinase)
- Shd (src homology 2 domain-containing transforming protein D)
- Samsn1 (SAM domain, SH3 domain and nuclear localization signals, 1)
- Mapk3 (mitogen-activated protein kinase 3)
- Rasa1 (RAS p21 protein activator 1)
- Pik3r2 (phosphoinositide-3-kinase regulatory subunit 2)
- Crkl (Crk like proto-oncogene, adaptor protein)
- Grb2 (growth factor receptor bound protein 2)
- Rtf1 (RTF1, Paf1/RNA polymerase II complex component)
